postsynaptic endosome membrane
Gallus gallus, Gene Ontology annotations

The lipid bilayer surrounding a postsynaptic endosome.

Identifier: GO:0098895
Parent terms: is a endosome membrane; part of postsynaptic endosome
Aspect: cellular component
Evidence codes: IEA electronic annotation

Genes annotated directly (2):
- MKLN1 (muskelin 1): is active in, IEA
- ANP32E (acidic nuclear phosphoprotein 32 family member E): is active in, IEA
